Organism: Homo sapiens
Source: Human Phenotype Ontology gene annotations

Genes with this phenotype in their diseases (17):
- VHL (von Hippel-Lindau tumor suppressor): Hereditary pheochromocytoma-paraganglioma (ORPHA:29072, frequent); Sporadic pheochromocytoma/secreting paraganglioma (ORPHA:276621, frequent)
- NF1 (neurofibromin 1): Hereditary pheochromocytoma-paraganglioma (ORPHA:29072, frequent)
- EPAS1 (endothelial PAS domain protein 1): Sporadic pheochromocytoma/secreting paraganglioma (ORPHA:276621, frequent)
- SLC25A11 (solute carrier family 25 member 11): Hereditary pheochromocytoma-paraganglioma (ORPHA:29072, frequent)
- MDH2 (malate dehydrogenase 2): Hereditary pheochromocytoma-paraganglioma (ORPHA:29072, frequent)
- SDHC (succinate dehydrogenase complex subunit C): Hereditary pheochromocytoma-paraganglioma (ORPHA:29072, frequent); pheochromocytoma/paraganglioma syndrome 3 (OMIM:605373)
- SDHD (succinate dehydrogenase complex subunit D): Hereditary pheochromocytoma-paraganglioma (ORPHA:29072, frequent); pheochromocytoma/paraganglioma syndrome 1 (OMIM:168000); Sporadic pheochromocytoma/secreting paraganglioma (ORPHA:276621, frequent)
- MAX (MYC associated transcriptional regulator X): Hereditary pheochromocytoma-paraganglioma (ORPHA:29072, frequent)
- DLST (dihydrolipoamide S-succinyltransferase): Hereditary pheochromocytoma-paraganglioma (ORPHA:29072, frequent)
- FH (fumarate hydratase): Hereditary pheochromocytoma-paraganglioma (ORPHA:29072, frequent)
- TMEM127 (transmembrane protein 127): Hereditary pheochromocytoma-paraganglioma (ORPHA:29072, frequent)
- SDHAF2 (succinate dehydrogenase complex assembly factor 2): Hereditary pheochromocytoma-paraganglioma (ORPHA:29072, frequent)
- SDHB (succinate dehydrogenase complex iron sulfur subunit B): Hereditary pheochromocytoma-paraganglioma (ORPHA:29072, frequent); Sporadic pheochromocytoma/secreting paraganglioma (ORPHA:276621, frequent); pheochromocytoma/paraganglioma syndrome 4 (OMIM:115310)
- RET (ret proto-oncogene): Hereditary pheochromocytoma-paraganglioma (ORPHA:29072, frequent); Sporadic pheochromocytoma/secreting paraganglioma (ORPHA:276621, frequent)
- KIF1B (kinesin family member 1B): Hereditary pheochromocytoma-paraganglioma (ORPHA:29072, frequent)
- DNMT3A (DNA methyltransferase 3 alpha): Sporadic pheochromocytoma/secreting paraganglioma (ORPHA:276621, frequent)
- SDHA (succinate dehydrogenase complex flavoprotein subunit A): Hereditary pheochromocytoma-paraganglioma (ORPHA:29072, frequent)

Phenotype: Episodic paroxysmal anxiety
Recurrent attacks of severe anxiety, which occur without restriction to any particular situation or set of circumstances, are therefore unpredictable.
Identifier: HP:0000740
Parent terms: is a Anxiety
